Organism: Homo sapiens
Source: miEAA, GO Annotations indirect mature

microRNAs (1):
- hsa-miR-26b-5p

microRNA set: tetrahydrofolylpolyglutamate metabolic process (GO:0046900)
